GO term: glutamine-tRNA ligase activity
Species: Xenopus laevis
Database: Gene Ontology annotations
Description: Catalysis of the reaction: ATP + L-glutamine + tRNA(Gln) = AMP + diphosphate + L-glutaminyl-tRNA(Gln).
Identifier: GO:0004819
Synonyms: glutaminyl-tRNA synthetase activity
Parent terms: is a aminoacyl-tRNA ligase activity
Aspect: molecular function
Evidence codes: IEA electronic annotation

Genes annotated directly (1):
- qars1.L (glutaminyl-tRNA synthetase 1 L homeolog): enables, IEA
